# MTPAP

Organism: Homo sapiens
Source: miEAA, miRTarBase mature

microRNAs (82):
hsa-miR-6511a-5p, hsa-miR-526b-3p, hsa-miR-98-5p, hsa-miR-17-5p, hsa-miR-3609, hsa-miR-20b-5p, hsa-miR-548ah-3p, hsa-miR-3622b-3p, hsa-miR-361-5p, hsa-miR-4487, hsa-miR-548aq-3p, hsa-miR-3664-3p, hsa-miR-6086, hsa-miR-519d-3p, hsa-miR-8075, hsa-miR-5197-3p, hsa-miR-1227-3p, hsa-miR-218-5p, hsa-miR-3612, hsa-miR-455-5p, hsa-miR-2467-3p, hsa-miR-455-3p, hsa-miR-6516-5p, hsa-miR-636, hsa-miR-512-5p,
hsa-miR-1-5p, hsa-miR-4497, hsa-miR-142-5p, hsa-miR-548j-3p, hsa-miR-548ae-3p, hsa-miR-4494, hsa-miR-30c-5p, hsa-miR-2115-3p, hsa-miR-4257, hsa-miR-4433a-3p, hsa-miR-548am-3p, hsa-miR-298, hsa-miR-5692a, hsa-miR-101-5p, hsa-miR-548aj-3p, hsa-miR-4649-3p, hsa-miR-650, hsa-miR-4252, hsa-miR-6499-3p, hsa-miR-93-5p, hsa-miR-1910-3p, hsa-miR-6840-3p, hsa-miR-377-5p, hsa-miR-20a-5p, hsa-miR-4720-3p,
hsa-miR-510-5p, hsa-miR-4796-3p, hsa-miR-7160-5p, hsa-miR-6884-5p, hsa-miR-4695-5p, hsa-miR-3929, hsa-miR-496, hsa-miR-3622a-3p, hsa-miR-499b-5p, hsa-miR-485-5p, hsa-miR-6765-3p, hsa-miR-4478, hsa-miR-548ah-5p, hsa-miR-106a-5p, hsa-miR-4768-3p, hsa-miR-3160-3p, hsa-miR-5186, hsa-miR-106b-5p, hsa-miR-1827, hsa-miR-550b-2-5p, hsa-miR-558, hsa-miR-25-5p, hsa-miR-6504-3p, hsa-miR-181a-2-3p, hsa-miR-658,
hsa-miR-4804-3p, hsa-miR-4307, hsa-miR-4537, hsa-miR-548x-3p, hsa-miR-5590-3p, hsa-miR-665, hsa-miR-5582-3p
